ARRB1 (Homo sapiens): relations recorded in curated interaction databases

ARRB1 interacts with ACACA (IntAct/BioGRID) [PMID 17620599]; ACIN1 (IntAct/BioGRID) [PMID 28514442]; ACKR3 (IntAct) [PMID 21730065]; ACTA1 (IntAct/BioGRID) [PMID 17620599]; ACTB (IntAct) [PMID 17620599]; ACTBL2 (IntAct) [PMID 17620599]; ADH6 (IntAct/BioGRID) [PMID 21988832]; ADRB1 (IntAct/DIP/BioGRID/HPRD) [PMID 10862778, 18787115]; ADRB2 (HPRD) [PMID 16407241, 18544533]; AGTR1 (IntAct/BioGRID/HPRD) [PMID 11579203, 15611106, 17498700]; AKT1 (BIND/BioGRID) [PMID 16051150, 19262695]; ALDH4A1 (IntAct/BioGRID) [PMID 28514442, 33961781]; ALPK2 (BioGRID) [PMID 33961781]; ALYREF (IntAct/BioGRID) [PMID 17620599]; ANKRD44 (BioGRID) [PMID 33961781]; ANXA2 (IntAct/BioGRID) [PMID 17620599]; AP2A1 (BioGRID) [PMID 16709866]; AP2B1 (IntAct/BioGRID/HPRD) [PMID 11777907, 32296183]; AP3B1 (IntAct/BioGRID) [PMID 17353931]; AP3D1 (IntAct/BioGRID) [PMID 17620599]; APEX1 (BioGRID) [PMID 28986522]; APLP1 (IntAct/BioGRID) [PMID 17620599]; APP (IntAct) [PMID 24069330]; ARF6 (BioGRID/HPRD) [PMID 11533043]; ARHGAP32 (IntAct/BioGRID) [PMID 17620599].
ARRB1 interacts with ARHGEF18 (BioGRID) [PMID 35831314]; ARPC5 (IntAct/BioGRID) [PMID 17620599]; ARR3 (IntAct/BioGRID) [PMID 17353931, 17620599]; ARRB2 (IntAct/DIP/BioGRID) [PMID 17353931, 17620599, 18787115, 24069330, 28514442, 33961781]; ARRDC1 (BioGRID) [PMID 23886940]; ARRDC3 (BioGRID) [PMID 23236378]; ARRDC4 (BioGRID) [PMID 23236378]; ATP5F1A (IntAct/BioGRID) [PMID 17620599]; ATP5F1B (IntAct/BioGRID) [PMID 17620599]; ATR (IntAct/BioGRID) [PMID 17620599]; AXIN1 (IntAct/DIP/BioGRID) [PMID 19202075]; BACH2 (IntAct/BioGRID) [PMID 17620599]; BAG1 (IntAct/BioGRID) [PMID 21988832]; BCLAF1 (IntAct/BioGRID) [PMID 17620599]; BOP1 (IntAct/BioGRID) [PMID 17353931]; BRD3 (BioGRID) [PMID 30554943]; BRD4 (BioGRID) [PMID 31239290]; BRPF1 (IntAct/BioGRID) [PMID 28514442, 33961781]; BTK (IntAct/BioGRID) [PMID 21988832]; C5AR1 (BioGRID/HPRD) [PMID 12464600]; CALD1 (IntAct/BioGRID) [PMID 17620599]; CALM1 (BioGRID) [PMID 17620599]; CALM2 (IntAct/BioGRID) [PMID 17620599]; CALM3 (BioGRID) [PMID 17620599]; CASS4 (IntAct) [PMID 31413325].
ARRB1 interacts with CCL14 (IntAct/BioGRID) [PMID 17353931]; CCR2 (HPRD) [PMID 9501202]; CCR5 (BioGRID/HPRD) [PMID 12065593]; CD247 (IntAct) [PMID 24502978]; CDC42 (IntAct/BioGRID) [PMID 20936779]; CFL1 (IntAct/BioGRID) [PMID 17500066, 17620599]; CHD1 (BioGRID) [PMID 17353931]; CHRM1 (IntAct) [PMID 24069330]; CHUK (HPRD) [PMID 15173580]; CKAP4 (IntAct/BioGRID) [PMID 17620599]; CLTA (IntAct/BioGRID) [PMID 17620599]; CLTC (IntAct/BioGRID/HPRD) [PMID 9169477, 16709866, 17620599, 24502978, 33844281]; CMBL (IntAct/BioGRID) [PMID 17353931]; CNGA3 (IntAct/BioGRID) [PMID 17620599]; CPA1 (IntAct/BioGRID) [PMID 17620599]; CPNE8 (IntAct/BioGRID) [PMID 17620599]; CRHR1 (BioGRID) [PMID 16412099]; CSK (BioGRID/HPRD) [PMID 10753943, 19262695]; CSN2 (IntAct/BioGRID) [PMID 17620599]; CSNK2A1 (IntAct/BioGRID) [PMID 17353931]; CTTN (IntAct/BioGRID) [PMID 17620599]; CUL3 (BioGRID) [PMID 27155323]; CXCR2 (BioGRID/HPRD) [PMID 11170396]; CXCR4 (IntAct) [PMID 21730065]; CYTH1 (BioGRID) [PMID 17846866].
ARRB1 interacts with CYTH2 (BioGRID/HPRD) [PMID 11533043]; DCAF5 (IntAct/BioGRID) [PMID 28514442, 33961781]; DDX27 (IntAct/BioGRID) [PMID 17353931]; DGKE (IntAct/BioGRID) [PMID 17620599]; DGKG (IntAct/BioGRID) [PMID 17620599]; DGKH (IntAct/BioGRID) [PMID 17620599]; DGKZ (IntAct/BioGRID) [PMID 17620599]; DHRS2 (IntAct/BioGRID) [PMID 17620599]; DISC1 (IntAct) [PMID 31413325]; DKC1 (IntAct/BioGRID) [PMID 17620599]; DMD (IntAct/BioGRID) [PMID 17620599]; DNAH3 (IntAct/BioGRID) [PMID 17620599]; DNM1 (IntAct/BioGRID) [PMID 17620599]; DOCK4 (IntAct/BioGRID) [PMID 28514442, 33961781]; DPY30 (IntAct/BioGRID) [PMID 17620599]; DRD4 (BioGRID) [PMID 27155323]; DTX1 (BioGRID) [PMID 31822496]; DVL1 (BioGRID/HPRD) [PMID 11742073]; DVL2 (BioGRID/HPRD) [PMID 11742073]; EDNRA (IntAct/DIP/BioGRID) [PMID 19202075]; EEF1A2 (IntAct/BioGRID) [PMID 17620599]; EFTUD2 (BioGRID) [PMID 28515276]; EGFR (IntAct/BioGRID) [PMID 24658140, 25402006, 31980649]; EIF3I (IntAct/BioGRID) [PMID 17620599]; EIF4B (IntAct/BioGRID) [PMID 17620599].
ARRB1 interacts with ELMO2 (IntAct/BioGRID) [PMID 28514442, 33961781]; ENAH (BioGRID) [PMID 35831314]; EP300 (BioGRID) [PMID 28425985]; ESR1 (IntAct/BioGRID) [PMID 31527615]; EYA4 (BioGRID) [PMID 17498700]; FASN (IntAct/BioGRID) [PMID 17620599]; FGR (HPRD) [PMID 10973280]; FLNA (IntAct/BioGRID/HPRD) [PMID 16611986, 17620599]; FOXO3 (BioGRID) [PMID 29676828]; G3BP1 (IntAct/BioGRID) [PMID 17620599]; GLP1R (IntAct/DIP) [PMID 18445652]; GNAQ (IntAct) [PMID 23353685]; GNAS (IntAct) [PMID 23353685]; GNB1 (BioGRID) [PMID 18729826, 32505358]; GNG2 (BioGRID) [PMID 18729826]; GNMT (IntAct/BioGRID/HPRD) [PMID 16189514, 21988832, 26871637, 31515488, 32296183]; GPR3 (IntAct) [PMID 24069330]; GPR50 (BioGRID) [PMID 16778767]; GRK2 (BioGRID/HPRD) [PMID 8885248, 9501202, 21081496, 33844281]; GRK5 (IntAct) [PMID 19661922]; GRM1 (BioGRID) [PMID 11723231]; GSK3B (BioGRID) [PMID 10347142]; GSN (IntAct/BioGRID) [PMID 17620599]; H1-10 (IntAct/BioGRID) [PMID 17620599]; H1-2 (IntAct/BioGRID) [PMID 17620599].
ARRB1 interacts with H2AC11 (IntAct/BioGRID) [PMID 17620599]; H2AC13 (IntAct/BioGRID) [PMID 17620599]; H2AC15 (IntAct/BioGRID) [PMID 17620599]; H2AC16 (IntAct/BioGRID) [PMID 17620599]; H2AC17 (IntAct/BioGRID) [PMID 17620599]; H2AC21 (IntAct/BioGRID) [PMID 17620599]; H2AX (IntAct/BioGRID) [PMID 17620599]; H2BC17 (IntAct/BioGRID) [PMID 17620599]; H3-3A (IntAct/BioGRID) [PMID 17620599]; H3-3B (IntAct/BioGRID) [PMID 17620599]; H4C1 (IntAct/BioGRID) [PMID 17620599]; H4C11 (IntAct/BioGRID) [PMID 17620599]; H4C12 (IntAct/BioGRID) [PMID 17620599]; H4C13 (IntAct/BioGRID) [PMID 17620599]; H4C14 (IntAct/BioGRID) [PMID 17620599]; H4C15 (IntAct/BioGRID) [PMID 17620599]; H4C16 (IntAct/BioGRID) [PMID 17620599]; H4C2 (IntAct/BioGRID) [PMID 17620599]; H4C3 (IntAct/BioGRID) [PMID 17620599]; H4C4 (IntAct/BioGRID) [PMID 17620599]; H4C5 (IntAct/BioGRID) [PMID 17620599]; H4C6 (IntAct/BioGRID) [PMID 17620599]; H4C8 (IntAct/BioGRID) [PMID 17620599]; H4C9 (IntAct/BioGRID) [PMID 17620599]; HCK (HPRD) [PMID 10973280].
ARRB1 interacts with HCRTR1 (BioGRID) [PMID 21378163]; HDGFL2 (IntAct/BioGRID) [PMID 17353931, 17620599, 28514442]; HDLBP (IntAct/BioGRID) [PMID 17620599]; HGS (IntAct/BioGRID) [PMID 20505072, 23208550]; HIBCH (BioGRID) [PMID 33961781]; HIF1A (IntAct/BioGRID) [PMID 21685944]; HNRNPA1 (IntAct/BioGRID) [PMID 17620599]; HNRNPA3 (IntAct/BioGRID) [PMID 17620599]; HNRNPH1 (IntAct/BioGRID) [PMID 17620599]; HNRNPK (IntAct/BioGRID) [PMID 17620599]; HNRNPL (BioGRID) [PMID 28611215]; HNRNPM (IntAct/BioGRID) [PMID 17620599]; HNRNPU (IntAct/BioGRID) [PMID 17620599]; HSP90AA1 (IntAct/BioGRID) [PMID 17620599]; HSPA1A (IntAct/BioGRID) [PMID 17620599]; HSPA1B (IntAct/BioGRID) [PMID 17620599]; HSPA5 (IntAct/BioGRID) [PMID 17620599]; HSPA7 (IntAct/BioGRID) [PMID 17620599]; HSPA8 (IntAct/BioGRID) [PMID 17620599]; HSPA9 (IntAct/BioGRID) [PMID 17620599]; IGF1R (IntAct/BioGRID) [PMID 15878855, 21685939, 33158816]; IGF2BP2 (IntAct/BioGRID) [PMID 17620599]; IGHMBP2 (BioGRID) [PMID 33961781]; IKBKB (HPRD) [PMID 15173580]; ILK (IntAct) [PMID 23877428].
ARRB1 interacts with INA (IntAct/BioGRID) [PMID 17620599]; ITCH (BioGRID) [PMID 17947233, 18544533]; JAK1 (BioGRID) [PMID 17353931]; JUN (IntAct/BioGRID) [PMID 20936779]; KBTBD8 (BioGRID) [PMID 26399832]; KCTD3 (IntAct/BioGRID) [PMID 17620599]; KHK (IntAct/BioGRID) [PMID 17353931]; KIAA1143 (BioGRID) [PMID 35831314]; KIF26A (IntAct/BioGRID) [PMID 17620599]; KIF2C (IntAct/BioGRID) [PMID 17620599]; KIF3A (IntAct/BioGRID) [PMID 17620599]; KLHL12 (BioGRID) [PMID 27155323]; KPNA3 (IntAct/BioGRID) [PMID 17353931]; KTN1 (IntAct/BioGRID) [PMID 17620599]; LAIR2 (BioGRID) [PMID 12393857]; LIMA1 (IntAct/BioGRID) [PMID 17620599]; LIMK1 (BioGRID) [PMID 17500066]; LRP1B (IntAct/BioGRID) [PMID 17620599]; LRP4 (IntAct/BioGRID) [PMID 17620599]; LYRM7 (IntAct/BioGRID) [PMID 28514442, 33961781]; MAGEB2 (BioGRID) [PMID 33961781]; MAP1B (IntAct/BioGRID) [PMID 17620599]; MAP2K3 (BioGRID) [PMID 16709866]; MAP2K4 (IntAct/BioGRID) [PMID 19782076]; MAP3K1 (IntAct/BioGRID) [PMID 17620599].
ARRB1 interacts with MAP3K14 (HPRD) [PMID 15173580]; MAP3K5 (IntAct/BioGRID) [PMID 19306926, 19782076, 32445435]; MAPK1 (BioGRID/HPRD) [PMID 10347142]; MAPK10 (IntAct/BioGRID) [PMID 11356842, 19782076, 19879840]; MAPK14 (BioGRID) [PMID 16709866]; MAPK3 (BioGRID/HPRD) [PMID 10347142]; MAPK9 (IntAct/BioGRID) [PMID 21988832, 25416956, 31515488, 32296183]; MC1R (BioGRID) [PMID 28947386]; MDM2 (IntAct/DIP/BioGRID) [PMID 11588219, 12538596, 15878855, 18544533, 19879840, 21081496 and 3 more]; MGRN1 (BioGRID) [PMID 28947386]; MIIP (BioGRID) [PMID 33961781]; MPRIP (IntAct/BioGRID) [PMID 17620599]; MT1A (IntAct) [PMID 16778767]; MYH1 (IntAct/BioGRID) [PMID 17620599]; MYH9 (IntAct/BioGRID) [PMID 17620599]; MYL12B (IntAct/BioGRID) [PMID 17620599]; MYL6 (IntAct/BioGRID) [PMID 17620599]; MYO1C (IntAct/BioGRID) [PMID 17620599]; NAA15 (BioGRID) [PMID 33961781]; NCL (IntAct/BioGRID) [PMID 17620599]; NDUFS1 (IntAct) [PMID 17620599]; NEDD4 (BioGRID/HPRD) [PMID 18544533]; NEK6 (IntAct/BioGRID) [PMID 21988832]; NFKBIA (BIND/IntAct/BioGRID/HPRD) [PMID 15125834, 15173580, 19879840]; NOLC1 (IntAct/BioGRID) [PMID 17353931, 17620599, 26399832, 28514442, 33961781].
ARRB1 interacts with NOP10 (IntAct/BioGRID) [PMID 17620599]; NOTCH1 (BioGRID) [PMID 23886940, 31822496]; NPM1 (IntAct/BioGRID) [PMID 17620599]; NR3C1 (BioGRID) [PMID 31167788]; NSF (BioGRID/HPRD) [PMID 10196135]; OPRD1 (BioGRID/HPRD) [PMID 11259507]; P4HB (IntAct/BioGRID) [PMID 17620599]; PDE4D (BIND/BioGRID) [PMID 14500724, 19372219]; PDXP (BioGRID) [PMID 17500066]; PES1 (IntAct/BioGRID) [PMID 17353931]; PFKFB3 (IntAct/BioGRID) [PMID 17620599]; PIK3C2A (IntAct/BioGRID) [PMID 17620599]; PIK3R2 (IntAct/BioGRID) [PMID 17620599, 21988832]; PKM (IntAct/BioGRID) [PMID 17620599]; PLA1A (IntAct) [PMID 17620599]; POLR1A (IntAct/BioGRID) [PMID 17620599]; POLR1C (IntAct/BioGRID) [PMID 17620599]; POLR1E (IntAct/BioGRID) [PMID 17620599]; POLR1G (IntAct/BioGRID) [PMID 17620599]; POLR2E (IntAct/BioGRID) [PMID 17620599]; POT1 (IntAct/BioGRID) [PMID 21044950]; POTEKP (IntAct) [PMID 17620599]; POU2F1 (IntAct/BioGRID) [PMID 32296183]; PPIA (IntAct) [PMID 17620599]; PPM1A (IntAct/BioGRID) [PMID 17620599].
ARRB1 interacts with PPM1B (IntAct/BioGRID) [PMID 17620599]; PPM1H (BioGRID) [PMID 35831314]; PRDM16 (BioGRID) [PMID 32296183]; PRKN (BioGRID) [PMID 21466165, 35256949]; PRMT5 (IntAct/BioGRID) [PMID 17620599]; PRP4K (IntAct) [PMID 17620599]; PRPF4 (BioGRID) [PMID 17620599]; PTAFR (BioGRID) [PMID 11729201, 16709866]; PTCH2 (IntAct/BioGRID) [PMID 17620599]; PTEN (BioGRID) [PMID 30631154]; PTGER2 (IntAct) [PMID 24069330]; PTGER4 (IntAct/DIP/BioGRID) [PMID 16432186]; PTH1R (HPRD) [PMID 12220636]; PTHLH (BioGRID/HPRD) [PMID 12220636]; RAB11FIP5 (IntAct/BioGRID) [PMID 17620599]; RAB1A (IntAct/BioGRID) [PMID 17620599]; RALGDS (BioGRID/HPRD) [PMID 12105416]; RANBP9 (IntAct/BioGRID) [PMID 17620599]; RARA (BioGRID) [PMID 17620599]; RBM10 (IntAct/BioGRID) [PMID 17620599]; RGS3 (IntAct/BioGRID) [PMID 17620599]; ROCK1 (IntAct/BioGRID) [PMID 17620599]; RPL13 (BioGRID) [PMID 33961781]; RPL15 (IntAct/BioGRID) [PMID 21988832]; RPL22 (IntAct/BioGRID) [PMID 17620599].
ARRB1 interacts with RPL3 (IntAct/BioGRID) [PMID 17620599]; RPL6 (IntAct/BioGRID) [PMID 17620599]; RPL7A (IntAct/BioGRID) [PMID 17620599]; RPL7L1 (IntAct/BioGRID) [PMID 17353931]; RPL8 (BioGRID) [PMID 33961781]; RPS17 (IntAct/BioGRID) [PMID 17620599]; RPS2 (IntAct/BioGRID) [PMID 17620599]; RPS27A (BioGRID) [PMID 17620599]; RPS3A (IntAct/BioGRID) [PMID 17620599]; RPS8 (IntAct/BioGRID) [PMID 17620599]; RTF1 (IntAct/BioGRID) [PMID 17353931, 28514442, 33961781]; S100A9 (IntAct/BioGRID) [PMID 17620599]; SAG (IntAct/BioGRID) [PMID 17620599, 28514442, 33961781]; SASH1 (BioGRID) [PMID 30480076]; SCYL2 (IntAct/BioGRID) [PMID 17620599]; SDC3 (IntAct/BioGRID) [PMID 17620599]; SEC31A (BioGRID) [PMID 35831314]; SF3B2 (IntAct/BioGRID) [PMID 17620599]; SLC2A14 (BioGRID) [PMID 33961781]; SLC9A1 (BioGRID) [PMID 20855896]; SLC9A5 (BIND/BioGRID/HPRD) [PMID 15699339]; SMO (IntAct) [PMID 23877428]; SNCA (BioGRID) [PMID 20448034]; SNRPD1 (IntAct/BioGRID) [PMID 17620599]; SPIN1 (IntAct/BioGRID) [PMID 17620599].
ARRB1 interacts with SPTAN1 (IntAct/BioGRID) [PMID 17620599]; SRC (IntAct/DIP/BioGRID) [PMID 16432186, 19202075, 23242524, 33844281]; SREBF2 (IntAct/BioGRID) [PMID 20936779]; SRRM2 (IntAct/BioGRID) [PMID 17620599]; STAM (BioGRID) [PMID 20505072, 32753481]; STK38 (IntAct/BioGRID) [PMID 17620599]; STK38L (IntAct/BioGRID) [PMID 17620599]; STUB1 (BioGRID) [PMID 19306926]; STXBP5 (IntAct/BioGRID) [PMID 17620599]; SUPV3L1 (BioGRID) [PMID 35831314]; TCOF1 (IntAct/BioGRID) [PMID 17353931, 17620599, 26399832, 28514442, 29999490]; THRAP3 (IntAct/BioGRID) [PMID 17620599]; TIAM1 (IntAct) [PMID 35914814]; TMOD3 (IntAct/BioGRID) [PMID 17620599]; TMPO (IntAct/BioGRID) [PMID 17620599]; TNFRSF1B (BioGRID) [PMID 33961781]; TP53 (IntAct/DIP/BioGRID) [PMID 21857681]; TP53BP1 (BioGRID) [PMID 31506606]; TPM4 (IntAct/BioGRID) [PMID 17620599]; TRAF6 (IntAct/BioGRID) [PMID 16378096, 19879840]; TRBV7-9 (IntAct) [PMID 24502978]; TRHR (HPRD) [PMID 12393857]; TRIM67 (BioGRID) [PMID 36215168]; TTN (IntAct/BioGRID) [PMID 17620599]; TUBA1C (IntAct/BioGRID) [PMID 17620599].
ARRB1 interacts with TUBA3C (IntAct/BioGRID) [PMID 17620599]; TUBA3D (IntAct) [PMID 17620599]; TUBA4A (IntAct/BioGRID) [PMID 17620599]; TUBB (IntAct/BioGRID) [PMID 17620599]; TUBB2A (IntAct/BioGRID) [PMID 17620599]; UBA52 (IntAct/BioGRID) [PMID 17620599]; UBB (IntAct/BioGRID) [PMID 17620599]; UBC (BioGRID) [PMID 17620599]; USP24 (IntAct/BioGRID) [PMID 17620599]; USP33 (BioGRID) [PMID 19363159]; VIM (IntAct/BioGRID) [PMID 17620599]; VIRMA (BioGRID) [PMID 29507755]; WDR77 (IntAct/BioGRID) [PMID 17620599]; XRCC5 (IntAct/BioGRID) [PMID 17620599]; YBX1 (IntAct/BioGRID) [PMID 17620599]; YES1 (IntAct/BioGRID) [PMID 17620599]; YWHAB (IntAct/BioGRID) [PMID 17620599]; YWHAE (IntAct/BioGRID) [PMID 17620599]; YWHAG (IntAct/BioGRID) [PMID 17620599]; YWHAH (IntAct/BioGRID) [PMID 17620599]; YWHAQ (IntAct/BioGRID) [PMID 17620599]; YWHAZ (IntAct/BioGRID) [PMID 17620599]; YY1 (IntAct/BioGRID) [PMID 19879840]; ZBTB43 (IntAct/BioGRID/HPRD) [PMID 16189514, 31515488, 32296183]; ZRANB1 (BioGRID) [PMID 35944360].
ARRB1 interacts with ZRANB2 (IntAct/BioGRID) [PMID 17353931, 17620599]; ZYX (IntAct/BioGRID) [PMID 17620599].
ARRB1 is in a complex with ARHGEF18 (CORUM) [PMID 29439204]; ENAH (CORUM) [PMID 29439204].